amyloid-beta clearance
Xenopus tropicalis, Gene Ontology annotations

The process in which amyloid-beta is removed from extracellular brain regions by mechanisms involving cell surface receptors.

Identifier: GO:0097242
Synonyms: beta-amyloid clearance
Parent terms: is a multicellular organismal process
Child terms with annotated genes: amyloid-beta clearance by cellular catabolic process (2)
Aspect: biological process
Evidence codes: IBA biological aspect of ancestor; IEA electronic annotation

Genes annotated directly (3):
- ide (insulin degrading enzyme): acts upstream of or within, IEA
- mme (membrane metalloendopeptidase): involved in, IBA
- msr1 (macrophage scavenger receptor 1): involved in, IBA

Further genes annotated to more specific terms (2):
cd36 cd36l
